positive regulation of antibacterial peptide production (GO:0002803)
Mus musculus, miEAA, GO Annotations indirect mature

microRNAs (1):
- mmu-miR-382-5p
